regulation of early endosome to late endosome transport (GO:2000641)
Caenorhabditis elegans, WormEnrichr library GO Biological Process AutoRIF Predicted zscore

Set type: genes predicted for the term from their co-expression with genes already linked to it

Genes (200):
fut-1, pes-7, pitp-1, F20D6.8, lec-3, dlk-1, lev-10, unc-49, tps-1, C18B2.4, nrfl-1, gtl-1, ptl-1, daf-5, nlp-8, kcc-2, clh-1, klf-1, H10E21.5, spv-1, T19D12.6, adah-1, ckr-2, M117.1, hlh-11,
ilcr-1, sfxn-5, klp-4, acy-3, cpna-5, mca-2, sulp-7, T12A7.2, rgs-6, M04C3.1, kin-1, gar-2, egl-19, aex-3, F32B5.7, F28C1.3, hif-1, C44H9.5, nkb-1, ifb-2, C26D10.6, K09E9.1, Y43E12A.2, F46G10.2, lfe-2,
ZK121.2, F49E2.2, unc-13, ppm-2, ncr-1, zyx-1, F40A3.1, nkb-3, rbf-1, unk-1, cccp-1, azin-1, vhp-1, tom-1, syx-2, unc-14, ace-2, nfki-1, nlp-13, faxc-2, fbxl-1, ampd-1, pkc-1, mlk-1, gpa-7,
unc-64, lin-18, gbb-1, jph-1, fbl-1, exc-5, unc-9, C34F6.10, mef-2, ipla-7, scpl-1, nrx-1, kin-29, seb-3, C35C5.10, H01G02.3, dkf-2, F28E10.1, egl-10, saeg-1, cnnm-3, unc-1, kgb-1, cest-26, nhr-1,
T10B10.4, snt-5, acy-4, egl-44, lim-9, T19D12.2, egl-8, eat-6, itx-1, inx-1, ncx-4, jip-1, K02A6.3, pde-4, C14A4.12, clp-4, nhr-3, lgc-39, Y44A6D.3, cah-3, F21D12.3, arrd-17, nep-26, unc-36, nlp-14,
trak-1, unc-18, hlh-30, plc-1, soc-2, atgp-1, mgl-2, nep-2, abts-3, sem-4, F42C5.9, gid-2, hda-4, dop-5, nep-11, unc-103, cab-1, madf-9, nhr-14, tpa-1, ras-1, bam-2, camt-1, gpcp-1, Y54G2A.26,
npr-28, C15H9.9, gcy-28, dyc-1, tax-6, F07H5.4, aat-5, rskn-2, clip-1, Y47G6A.5, ncs-2, nhr-88, C39H7.4, pdfr-1, bar-1, dyn-1, F37A8.5, egl-15, igeg-1, ifo-1, rege-1, sma-10, kin-2, nep-21, cdka-1,
ccb-1, alh-8, sipa-1, unc-43, let-23, srr-4, unc-11, exc-7, ceh-18, K03A11.5, F46H5.7, F54E4.3, unc-16, dgk-5, dmsr-1, marc-5, DH11.5, T13H5.1, K05F1.6, xbx-5, R05G6.10, slo-2, T01E8.1, catp-7, rpy-1
